Transcription factor: REXO4 (RNA exonuclease 4)
Species: Homo sapiens
Database: ChEA3 tissue library, retina
Content: genes co-expressed with the factor in samples of this tissue

Co-expressed genes (300):
LRFN4, SAC3D1, NTMT1, ATAD3A, ZNF622, EIF3B, MRPL36, IFRD2, NAIF1, PPM1G, PPAN, RASSF1, DYNC2I2, TSSK5P, RHOG, ACAD9, TPRA1, TRAF2, ABT1, PDF, TOE1, IER5L, MYC, RP11-80H5.5, MFSD12,
TEKTIP1, NOP16, MRM3, PRR25, TIGD5, POP7, RCC1L, IPPK, RPL8, UPF3AP3, ENTR1, MRM1, ZBTB45P2, PROB1, ERGIC1, PACSIN3, NHP2, MRPS24, METTL13, ARRDC2, C7orf25, COLGALT1, GPATCH4, TMEM79, BOP1,
WDR46, TNFSF9, PPP1R35, RPUSD2, CFAP157, MRPL14, MID1IP1, LENG9, TMEM223, TMPRSS9, BYSL, ZNF282, TOB2P1, TMEM243, EIF4EBP1, MCAT, FASTK, FBXL6, FPGS, SLC39A1, DDX23, PHB2, DVL1, PRPS2, NOL6,
CTU1, FAM86C1P, ABCF1, ATG101, B4GALT2, EPOP, DDX31, CHRNA10, EXOSC5, GLRX2, PLEKHF1, RP13-672B3.5, P2RX5, OGFOD2, DBNL, GMDS, STX10, FASTKD4, GEMIN4, RUFY1, TSFM, EIF4B, HMG20B, MTX1, LRRC14,
PPP4C, CCDC137, DDX54, MRPS34, COMMD5, TRIM11, AXIN1, LARS2, ZBTB7B, PUSL1, MCM2, PHRF1, EPHB4, ZNF598, RP11-29H23.5, PTDSS1, PGAM5, STIP1, EXOSC4, ZNF696, PPP1R14B, EIF4H, TRABD, ZNF511, METTL1,
C17orf67, NPM3, FEN1, PKN3, CEBPB, MYDGF, DPH2, GMPPB, PRELID1, PDCD11, PIM3, MYBBP1A, NOP14, ESRRA, SH3BP5L, CCT3, ADPRS, LONP1, PFDN6, NR2C2AP, ECHS1, PRKRIP1, LRRC45, RNASEH1, GCN1,
TBC1D9B, JTB, MCRIP2P1, GTF3C5, HDGF, TFRC, DNPH1, ATP1B3, ADCK2, UBXN1, MDH2, BRD9, TOR1B, SAPCD2P3, IMP4, PYM1, MRM2, CIMAP1B, PRDM12, FSTL3, FAHD1, PPP1CA, TWF2, ATRIP, GLE1,
MAF1, DUSP9, ADCK5, RP11-712L6.8, CHMP2B, RP11-810P12.1, C19orf33, FOXL2, RASSF7, CTTN, LETM1, CPSF4, OSBPL5, RFC2, SLX9, MUS81, MRPS27, ADAT3, SIPA1, INO80B, RIOX1, CYSRT1, PSMD4, PMPCA, RABL6,
RAB5IF, IRAK1, CFAP119, CHAF1A, TMEM250, RP4-756H11.4, JMJD4, LRWD1, H3C13, SEC13, TSR1, IARS2, SAPCD2, UFSP1, TWNK, TMEM238, RGS19, PRR7, LAMTOR2, NAA50, DHX37, ALDH18A1, OGFR, RITA1, INTS13,
ZNRF2P1, RP1-85D24.1, TMEM106C, LEMD2, CDC123, IGFL1P1, ANXA2R, BRIX1, NDOR1, DDX21, NSUN2, CD70, HOXC13, KTI12, TEAD4, LONRF3, NDUFAF2, RUVBL1, SLC31A2, TTC9C, DDX39A, WDR4, MGAT2, WDR38, PSMA7,
SLC35A2, MRPL17, UBL4A, LY6K, PTGES, RRM1, PRRG2, CCT7, H2AC19, SLC7A5P2, NPY4R, AUP1, POLR2H, ELAC2, ZNF316, CTU2, IMP3, ZNF593, EIF3A, RECQL4, SURF6, CLP1, COA6, CPS1, BRPF1,
MYCBP, CBR1, PELO, PKP3, CEP72, RACK1, MAFG, NELFB, CDYL2, POLD1, RP11-144G6.13, H3C15, H3C14, PRR23A, THOC3, ASF1B, TCOF1, ITPA, ECEL1P3, TPT1P12, RP11-458D21.5, SPSB2, MARCKSL1P1, RRS1, GRK6
